microRNA set: regulation of cell communication by electrical coupling (GO:0010649)
Species: Homo sapiens
Database: miEAA, GO Annotations indirect mature

microRNAs (72):
- hsa-miR-335-3p
- hsa-let-7b-3p
- hsa-miR-6845-3p
- hsa-miR-494-3p
- hsa-miR-1185-1-3p
- hsa-miR-501-3p
- hsa-miR-185-5p
- hsa-miR-5693
- hsa-miR-484
- hsa-miR-4668-3p
- hsa-miR-30c-5p
- hsa-miR-335-5p
- hsa-miR-199a-5p
- hsa-miR-1-3p
- hsa-miR-128-3p
- hsa-miR-599
- hsa-miR-513c-3p
- hsa-miR-4639-3p
- hsa-miR-5580-3p
- hsa-miR-3171
- hsa-miR-491-3p
- hsa-miR-7-5p
- hsa-miR-500a-5p
- hsa-miR-3161
- hsa-miR-5011-5p
- hsa-miR-5582-5p
- hsa-miR-6888-5p
- hsa-miR-498-5p
- hsa-miR-3148
- hsa-miR-4683
- hsa-miR-3924
- hsa-miR-4761-5p
- hsa-miR-3978
- hsa-miR-410-3p
- hsa-miR-4699-3p
- hsa-miR-3622a-5p
- hsa-miR-7703
- hsa-miR-502-3p
- hsa-miR-590-3p
- hsa-miR-4775
- hsa-miR-512-3p
- hsa-miR-4423-3p
- hsa-miR-3150b-3p
- hsa-miR-4766-5p
- hsa-miR-199b-5p
- hsa-miR-98-3p
- hsa-miR-6124
- hsa-miR-501-5p
- hsa-miR-1185-2-3p
- hsa-miR-6822-3p
- hsa-miR-4789-5p
- hsa-let-7a-5p
- hsa-let-7f-1-3p
- hsa-miR-8057
- hsa-miR-190a-3p
- hsa-miR-557
- hsa-miR-4784
- hsa-miR-561-5p
- hsa-miR-1825
- hsa-let-7a-3p
- hsa-miR-146a-3p
- hsa-miR-760
- hsa-miR-1305
- hsa-let-7f-2-3p
- hsa-miR-3135a
- hsa-miR-6847-5p
- hsa-miR-148b-3p
- hsa-miR-513a-3p
- hsa-miR-4282
- hsa-miR-3974
- hsa-miR-507
- hsa-miR-3606-3p
